# cytosol

Organism: Danio rerio
Source: Gene Ontology annotations
Aspect: cellular component
Evidence codes: IBA biological aspect of ancestor; IDA direct assay; IEA electronic annotation; ISS sequence or structural similarity

The part of the cytoplasm that does not contain organelles but which does contain other particulate matter, such as protein complexes.

Genes annotated directly (17):
- akr1a1a (aldo-keto reductase family 1, member A1a (aldehyde reductase)): is active in, IBA | located in, IEA | part of, ISS
- akr1a1b (aldo-keto reductase family 1, member A1b (aldehyde reductase)): is active in, IBA | located in, IEA | part of, ISS
- cnp (2',3'-cyclic nucleotide 3' phosphodiesterase): located in, IDA PMID:16765331
- dnaaf11 (dynein axonemal assembly factor 11): part of, ISS
- dpysl2b (dihydropyrimidinase like 2b): is active in, IBA | located in, IDA PMID:22139372
- fyna (FYN proto-oncogene, Src family tyrosine kinase a): located in, IDA PMID:10993948
- gak (cyclin G associated kinase): located in, IDA PMID:20082716
- glrx2 (glutaredoxin 2): located in, IDA PMID:22139372
- gng2 (G protein subunit gamma 2): located in, IDA PMID:19786091
- mocs3 (molybdenum cofactor synthesis 3): located in, IEA; ISS
- mvda (mevalonate (diphospho) decarboxylase a): is active in, IBA | located in, IEA; ISS
- plaat1 (phospholipase A and acyltransferase 1): located in, IDA PMID:33854238; IEA
- pter (phosphotriesterase related): is active in, ISS | located in, IEA
- rpe65c (retinoid isomerohydrolase RPE65 c): located in, IDA PMID:21676174
- rspo1 (R-spondin 1): located in, IDA PMID:20349143
- ruvbl1 (RuvB-like AAA ATPase 1): located in, IDA PMID:29113992
- tor1 (torsin family 1): located in, IDA PMID:23028827

Genes annotated directly: is active in, IBA | located in, IEA (43):
inppl1b, osbpl6, lipea, pank1a, gmps, ide, ppip5k2, ppm1aa, cptp, si:dkey-21e13.3, pdxkb, uap1, mocs2, pank2, aldh9a1a.1, inppl1a, glrx3, irs2b, aldh9a1b, ppm1ab, nqo1, vcp, osbpl3b, casp9, ass1,
gphna, g6pd, get4, jak3, aclyb, atg13, ppm1f, hkdc1, nfkbiaa, carnmt1, gphnb, cryz, lipeb, urod, ap5m1, selenow2b, tprkb, ppm1bb

Genes annotated directly: is active in, IBA (391):
acot11a, acot11b, acot7, acy3.1, acy3.2, ada, adh5l, adsl, afap1l1a, afap1l1b, afg2b, ak5, aldob, aldoca, aldocb, ap2m1a, ap2m1b, ap5s1, arel1, arg1, arhgap35a, arhgap35b, arhgap5, arhgef10la, arhgef10lb,
armc6, asns, aspa, atg3, bag4, bbox1, bcl10, bicd1a, braf, btbd3a, btbd3b, btbd6a, btbd6b, cad, calb1, cars1, caspa, caspb, cdaa, cdk14, cdk15, cdk19, cert1a, cftr, cgasa,
cndp1, cndp2, crmp1, cse1l, csnk2a2b, cst14a.1, cst14b.1, cst14b.2, cyld2, cyldl, cytip, dedd2, dennd1a, dennd1c, dixdc1a, dnaja, dnajb5, dnpep, dpysl2a, dpysl3, dpysl4, dusp10, dusp7, dvl1a, dvl1b,
dvl3a, dvl3b, eef1da, eef1db, eef2a.1, eef2b, eef2l2, eif3a, eif6, elp5, errfi1b, fabp10a, fabp10b, fabp1a, fabp1b.1, fabp1b.2, fbxl3l, fkbp4, fmnl1b, fmnl3, fpgs, g3bp1, gale, galk2, gapvd1,
gck, gdi1, ggact.1, ggact.2, ggact.3, gid8a, gid8b, gigyf1a, gigyf2, git1, gltpa, gltpd2a, gltpd2b, golph3b, got1l1, gpd1l, gpx1a, gpx1b, gsk3ba, gsk3bb, hars, haus1, hdac10, helz, hsd17b1,
hsp70.2, hsp90ab1, hspa1b, hspa4l, hspa8, hspa8b, hspbap1, ifit11, ifit12, ifit15, igf2bp1, igf2bp2a, igf2bp2b, igf2bp3, ilrun, inpp5b, ipo11, irs1, irs4a, irs4b, itpa, itprid1, jak1, kdm8, larp1,
larp4aa, larp4b, lpin2, lrch3, lsg1, ltv1, lyplal1, map1aa, map1sb, map3k1, map3k2, map3k22, map3k3, mbip, mcts1, mdh1aa, meig1, metap1, mettl21a, mettl4, mid1ip1a, mid1ip1b, mif4gda, mif4gdb, mllt11,
mov10a, mov10b.1, mov10b.2, mtap, mthfd1a, mthfd1l, mthfr, mtrr, mvb12a, nbeaa, nbeal2, ngly1, nmt2, nod1, nos1, nt5c1aa, nt5c1ab, nt5c1bb, nt5c2b, nubp2, nudt15, oplah, osbp2a, osbp2b, osbpl11,
osbpl1a, osbpl2a, osbpl2b, osbpl5, pabpc1a, pank4, pde3a, pex5lb, pfkfb1, pfkfb2b, pfkfb4b, pgam1b, pgd, pgghg, pgm5, pir, pla2g4aa, pla2g4ab, pla2g4c, plekha8, plin1, plin3, pmm1, pnp6, porb,
ppef1, ppef2a, ppp2r1ba, ppp2r2aa, ppp2r2ab, ppp2r2d, ppp2r5a, ppp2r5b, ppp3ca, ppp3cb, ppp4r4, ppp5c, ppp6r2b, ppp6r3, prdx1, prkacaa, prkar1aa, prkar2aa, prkar2b, prkd2, prkd3, prkx, prrc2a, prrc2b, prtfdc1a,
psmb10, psmb7, psmb9a, psmd9, psmg1, psmg2, ptena, ptges3l, ptpn5, pum1, pygb, pygmb, rabgef1, rabl6b, rack1, rad23b, raf1a, raf1b, raph1a, raph1b, rbm24a, rbm24b, rbms1a, rbms3, rbp1.1,
rbp7a, rdh8b, rhoab, rhoac, rhocb, ric8a, ric8b, rin1a, rin2a, rin2b, rin3, riok2, rnf10, rnf115b, rpap2, rps18, rps3a, rrm2, rrm2b, sack1d, sb:cb81, scgn, selenow1, setd3, setd6,
sh3gl1b, si:ch211-112f3.4, si:ch211-195b15.7, si:ch211-212k18.15, si:ch211-225h24.2, si:ch211-76l23.7, si:ch73-335l21.1, si:ch73-55i23.1, si:dkey-175m17.7, si:dkey-19e4.5, si:dkey-261j15.2, si:dkey-96f10.1, snd1, sod1, sord, spag1a, spata13, spsb4a, srm, srp54, stk39, strip1, strip2, tacc1, telo2,
teni.1, teni.2, tespa1, tiam1b, tigara, tigarb, tiprl, tkta, tomm34, tp53rk, tpp2, tpt1, trmt10a, trnau1apa, trnau1apb, tsc22d1, txndc17, txnl1, txnrd3, tymp, uacaa, uap1l1, ube2f, ube2m, ube3d,
ubl5, ubxn2a, upp1, usp10, usp12a, usp12b, usp13, usp19, usp24, usp25, usp28, usp30, usp34, usp36, usp37, usp40, usp42, usp46, usp47, usp48, usp5, vars1, vcpkmt, vps9d1, wdr4,
wu:fc97h11, yod1, zc3h15, zfp36l1a, zfp36l2, zgc:101564, zgc:110366, zgc:112334, zgc:114130, zgc:122979, zgc:153284, zgc:162730, zgc:64002, zgc:77486, zgc:86598, zmp:0000001048

Genes annotated directly: located in, IEA (308):
farp2, arfip2b, ykt6, ubap1, myo6a, castor1, rps21, chmp4bb, pex6, dop1a, hmbsb, vps26bl, plekhg2, zfyve9b, snx1a, cplx2b, ngb, qars1, ppfibp1a, tp53bp2b, si:ch211-66k16.27, stxbp1a, ubr1, sec24a, epm2a,
chac1, tp53inp2b, tasp1, nudt1, ppip5k1a, ppm1na, scoca, spire2, tbc1d23, rpl27, hps5, rapgef4a, vat1, vps26a, snrpd2, vps52, evi5a, selenbp1, pde10a, afmid, dop1b, rab14l, traf2b, ankfy1, psme4b,
zgc:153935, dhx36, chmp4ba, pyroxd1, si:ch73-252p3.1, rragcb, pgpep1l, cobl, vps51, im:6906574, rpl36, klhl14, rtraf, trip4, pald1b, cct8, pde11al, plcb3, prkag3a, prkag2a, dock4b, nlrb5, gbp3, tp53inp2a, rilpl2,
sort1a, nr4a1, map2k4b, osbpl3a, trappc2l, naa80, ppp1r13bb, klhl13, rap1b, thoc1, engase, si:ch211-260e23.9, flad1, vps50, acot13, zfyve9a, snx6, tsc2, vps26b, kif15, heatr5b, sec24d, homer1b, chmp5b, guk1a,
cplx1, gad2, tnrc6ba, rpl34, chmp3, haao, eif2s3, josd2, atg4b, vti1a, chmp1b, sec24c, sec23b, tbc1d2b, arhgap45b, dbnlb, nmrk2, frmd8, vps29, cog4, chmp2bb, snx8a, scly, pde11a, smurf2,
rab9b, atg16l2, sec24b, parp1, hdac3, rabgap1, map2k4a, sh3bp1, sort1b, sec16a, nhlrc2, rgs7b, ppip5k1b, prxl2b, rgs7a, ncf4, osbpl7, nt5c2a, trim8a, polr3b, vps35, snapin, pdcd2, sptbn1, prkag2b,
yes1, klf1, ambra1a, nt5c3a, shq1, coq8b, stard7, ythdf2, dgkza, pcmt1, tyk2, mtmr3, ndrg4, myo6b, ppfibp1b, washc1, ddx21, cnot4a, aldh9a1a.2, si:ch73-212j7.3, cracd, zgc:112052, si:dkey-82f1.1, rilp, etf1b,
scocb, fgfr1a, rad21a, runx2b, dgkaa, tbc1d5, eif2b4, agbl4, psmd11a, ap1ar, rragd, ctps1a, slc66a2, rap1gds1, nck1b, rps28, pald1a, pdxka, dennd5a, tbc1d2, si:dkey-110g7.8, npepps, smg6, ppfibp2b, ppfibp2a,
prkag3b, si:ch211-214j24.15, hmbsa, rgs1, zfyve16, tab1, gne, rasgrp2, apaf1, rb1cc1, socs6a, urm1, clocka, arhgap45a, mylipa, focad, prmt1, pex5, tnrc6c2, ltn1, il1b, aacs, midn, pacsin1b, ppp1r13ba,
tnrc6bb.1, si:dkey-32e23.4, arfip1, psmd11b, arhgap29b, spire1a, si:dkey-10c21.1, stard10, tnk2b, htra1a, topaz1, nmt1b, prepl, mtmr4, bet1l, dgki, ambra1b, kidins220a, tgm8, vps53, traf2a, si:dkeyp-97b10.3, ak8, kctd7, tbcc,
si:dkey-191g9.5, rwdd1, ttc7b, dnajc5ab, relb, eif2b1, pdca, klhl22, tab2, cnot9, vps41, htra1b, clockb, gchfr, psme4a, trappc2, snx8b, heatr5a, ddi2, pla2g4f.1, nxn, fh, runx1, rab41, arfip2a,
usp8, fuom, aclya, rnf34b, ccnb1l, arhgap29a, mblac1, kif3a, agbl1, ran, mmachc, sys1, reps1, cnot3a, sptbn4b, rnf213b, farp1, mylipb, leprot, calr, tnk2a, mtmr9, gpx2, dennd4a, mtor,
si:ch73-226l13.2, stil, tnrc6c1, ufl1, stard15, snx27a, dgkzb, cep89

Genes annotated directly: located in, ISS (15):
- carm1 (coactivator associated arginine methyltransferase 1)
- ctu1 (cytosolic thiouridylase subunit 1 homolog (S. pombe))
- mical1 (microtubule associated monooxygenase, calponin and LIM domain containing 1)
- mtmr2 (myotubularin related protein 2)
- n4bp1 (nedd4 binding protein 1)
- naa50 (N-alpha-acetyltransferase 50, NatE catalytic subunit)
- pdzd11 (PDZ domain containing 11)
- prkci (protein kinase C, iota)
- pycr3 (pyrroline-5-carboxylate reductase 3)
- rbpms2a (RNA binding protein, mRNA processing factor 2a)
- siah1 (siah E3 ubiquitin protein ligase 1)
- sirt2 (sirtuin 2 (silent mating type information regulation 2, homolog) 2 (S. cerevisiae))
- snx17 (sorting nexin 17)
- stac3 (SH3 and cysteine rich domain 3)
- wdr91 (WD repeat domain 91)

Genes annotated directly: located in, ISS; IEA (29):
agbl2 agbl5 agtpbp1 aldh7a1 ascc3 bag6l cops5 dnm1l exo5 fgf1a hmgcll1 hycc1 impdh2 klhl3 pi4k2b prmt7 rilpl1 rimoc1 rnf146 sec23a smyd2a smyd2b snrpe srgap2 tbc1d7
ubl4a wdr81 zfyve28 znf598

Genes annotated directly: is active in, IBA | located in, ISS; IEA (12):
- crppa (CDP-L-ribitol pyrophosphorylase A)
- dnajc2 (DnaJ heat shock protein family (Hsp40) member C2)
- echdc1 (ethylmalonyl-CoA decarboxylase 1)
- gapdh (glyceraldehyde-3-phosphate dehydrogenase)
- hikeshi (heat shock protein nuclear import factor hikeshi)
- hspa14 (heat shock protein family A (Hsp70) member 14)
- naprt (nicotinate phosphoribosyltransferase)
- ndor1 (NADPH dependent diflavin oxidoreductase 1)
- ntaq1 (N-terminal glutamine amidase 1)
- rnf213a (ring finger protein 213a)
- sirt5 (sirtuin 5)
- tbc1d8b (TBC1 domain family member 8B)

Genes annotated directly: is active in, IBA | located in, ISS (7):
armh3, ctu2, dpydb, lhpp, nubp1, sars1, spg21

Further genes annotated to more specific terms (50):
- anks1b (ankyrin repeat and sterile alpha motif domain containing 1B)
- ccdc47 (coiled-coil domain containing 47)
- chuk (component of inhibitor of nuclear factor kappa B kinase complex)
- dhx33 (DEAH-box helicase 33)
- eno1a (enolase 1a, (alpha))
- eno4 (enolase 4)
- faub (FAU ubiquitin like and ribosomal protein S30 fusion b)
- gbp4 (guanylate binding protein 4)
- hbaa2 (hemoglobin, alpha adult 2)
- hbae5 (hemoglobin, alpha embryonic 5)
- hbba1 (hemoglobin, beta adult 1)
- hbba2 (hemoglobin, beta adult 2)
- ikbkb (inhibitor of nuclear factor kappa B kinase subunit beta)
- ikbkg (inhibitor of nuclear factor kappa B kinase regulatory subunit gamma)
- iscua (iron-sulfur cluster assembly enzyme a)
- isg15 (ISG15 ubiquitin like modifier)
- las1l (LAS1 like ribosome biogenesis factor)
- lyrm4a (LYR motif containing 4 a)
- lyrm4b (LYR motif containing 4)
- ncln (nicalin)
- nlrp1 (NLR family pyrin domain containing 1)
- nlrp3 (NLR family pyrin domain containing 3)
- nlrp3l (NACHT, LRR and PYD domains-containing protein 3-like)
- nomo (nodal modulator)
- pelo (pelota mRNA surveillance and ribosome rescue factor)
- pfklb (phosphofructokinase, liver b)
- pycard (PYD and CARD domain containing)
- rpl10 (ribosomal protein L10)
- rpl10a (ribosomal protein L10a)
- rpl13 (ribosomal protein L13)
- rpl18a (ribosomal protein L18a)
- rpl19 (ribosomal protein L19)
- rpl23 (ribosomal protein L23)
- rpl24 (ribosomal protein L24)
- rpl35 (ribosomal protein L35)
- rpl36a (ribosomal protein L36A)
- rpl8 (ribosomal protein L8)
- rplp0 (ribosomal protein, large, P0)
- rps15a (ribosomal protein S15a)
- rps25 (ribosomal protein S25)
- rps4x (ribosomal protein S4 X-linked)
- rps7 (ribosomal protein S7)
- rps8a (ribosomal protein S8a)
- rpsa (ribosomal protein SA)
- rrm1 (ribonucleotide reductase M1 polypeptide)
- sgtb (small glutamine rich tetratricopeptide repeat co-chaperone beta)
- tmco1 (transmembrane and coiled-coil domains 1)
- tsc1a (TSC complex subunit 1a)
- tsc1b (TSC complex subunit 1b)
- ubc (ubiquitin C)

Identifier: GO:0005829
Parent terms: is a cellular anatomical structure; part of cytoplasm
Child terms with annotated genes: phosphopyruvate hydratase complex (2); hemoglobin complex (4); 6-phosphofructokinase complex (1); ribonucleoside-diphosphate reductase complex (1); IkappaB kinase complex (3); cytosolic ribosome (27); TSC1-TSC2 complex (4); apoptosome (1); 6-phosphofructo-2-kinase/fructose-2,6-biphosphatase complex (2); canonical inflammasome complex (9); ER membrane insertion complex (8); Las1 complex (1); presynaptic cytosol (1); sulfurtransferase complex (5)
